# PMC4900422 F1

Organism: Homo sapiens
Source: Enrichr library PFOCR Pathways 2023
Set type: genes read from a pathway figure of a published paper
Resource: https://pfocr.wikipathways.org/

Genes (9):
ICOS, CD79B, MALT1, CD28, BCL10, LIMA1, BCR, CD79A, CTLA4

Study: PMC4900422
